Organism: Dictyostelium discoideum
Source: Gene Ontology annotations
Aspect: biological process
Evidence codes: IEA electronic annotation; IGI genetic interaction; IMP mutant phenotype

Genes annotated directly (4):
- DDB_G0271086 (hypothetical protein): involved in, IMP (has input gpaB) PMID:27044073
- vacA (prohibitin domain-containing protein): involved in, IGI with vacB, vacC (has input sibA; has input lmpB) PMID:32482795; IEA
- vacC (band 7 family protein): involved in, IGI with vacA, vacB (has input sibA; has input lmpB) PMID:32482795
- vacB (prohibitin domain-containing protein): involved in, IGI with vacA, vacC (has input lmpB; has input sibA) PMID:32482795; IEA

Further genes annotated to more specific terms (5):
- nsfA (N-ethylmaleimide-sensitive fusion protein)
- arfrp1 (ADP-ribosylation factor-like protein)
- rab7A (Rab GTPase)
- DDB_G0269368 (hypothetical protein)
- vps35 (vacuolar sorting protein 35)

GO term: establishment of protein localization to plasma membrane
The directed movement of a protein to a specific location in a plasma membrane.
Identifier: GO:0061951
Parent terms: is a establishment of protein localization to membrane
Child terms with annotated genes: Golgi to plasma membrane protein transport (3); endosome to plasma membrane protein transport (2)
